Organism: Mus musculus
Source: miEAA, miRTarBase mature

microRNAs (1):
mmu-miR-3062-5p

microRNA set: Acpp
